# Compensatory Hyperinsulinemia

Organism: Homo sapiens
Source: DisGeNET, curated associations
Class: Disease or Syndrome

Associated genes (26):
- INSR (insulin receptor): score 0.32; CTD; 2 papers
- CD40 (CD40 molecule): score 0.30; CTD; 1 papers
- CD68 (CD68 molecule): score 0.30; CTD; 1 papers
- COL3A1 (collagen type III alpha 1 chain): score 0.30; CTD; 1 papers
- TSC22D3 (TSC22 domain family member 3): score 0.30; CTD; 1 papers
- FANCA (FA complementation group A): score 0.30; CTD; 1 papers
- FANCC (FA complementation group C): score 0.30; CTD; 1 papers
- FBN1 (fibrillin 1): score 0.30; CTD; 1 papers
- FCGR3B (Fc gamma receptor IIIb): score 0.30; CTD; 1 papers
- GCG (glucagon): score 0.30; CTD; 1 papers
- GLUD1 (glutamate dehydrogenase 1): score 0.30; CTD; 1 papers
- GPX1 (glutathione peroxidase 1): score 0.30; CTD; 2 papers
- HMOX1 (heme oxygenase 1): score 0.30; CTD; 1 papers
- INS (insulin): score 0.30; CTD; 4 papers
- IRS1 (insulin receptor substrate 1): score 0.30; CTD; 1 papers
- ITGAM (integrin subunit alpha M): score 0.30; CTD; 1 papers
- LEP (leptin): score 0.30; CTD; 1 papers
- LEPR (leptin receptor): score 0.30; CTD; 7 papers
- MC4R (melanocortin 4 receptor): score 0.30; CTD; 1 papers
- MRC1 (mannose receptor C-type 1): score 0.30; CTD; 1 papers
- NOS3 (nitric oxide synthase 3): score 0.30; CTD; 1 papers
- PTPN1 (protein tyrosine phosphatase non-receptor type 1): score 0.30; CTD; 1 papers
- CCL2 (C-C motif chemokine ligand 2): score 0.30; CTD; 1 papers
- TNF (tumor necrosis factor): score 0.30; CTD; 1 papers
- CD163 (CD163 molecule): score 0.30; CTD; 1 papers
- NEIL1 (nei like DNA glycosylase 1): score 0.30; CTD; 1 papers

UMLS: C1257965
